Gene list: snRNA binding
Species: Homo sapiens
Database: Harmonizome dataset GO Molecular Function Annotations 2025
Description: Interacting selectively and non-covalently with a small nuclear RNA (snRNA). (Gene Ontology, GO_0017069)
Link: http://amigo.geneontology.org/amigo/term/GO:0017069
Set type: molecular function
Association: gene-molecular function associations from curated gene annotations
Measurement: association by literature curation

Genes (44):
- TOE1 (target of EGR1, exonuclease)
- LSM2 (LSM2 homolog, U6 small nuclear RNA and mRNA degradation associated)
- LSM10 (LSM10, U7 small nuclear RNA associated)
- PRPF31 (pre-mRNA processing factor 31)
- HEXIM1 (HEXIM P-TEFb complex subunit 1)
- RBM41 (RNA binding motif protein 41)
- SNRPA (small nuclear ribonucleoprotein polypeptide A)
- LSM8 (LSM8 homolog, U6 small nuclear RNA associated)
- TUT1 (terminal uridylyl transferase 1, U6 snRNA-specific)
- SNRPC (small nuclear ribonucleoprotein polypeptide C)
- EIF5AL1 (eukaryotic translation initiation factor 5A like 1)
- SF3B3 (splicing factor 3b subunit 3)
- GEMIN5 (gem nuclear organelle associated protein 5)
- CDK9 (cyclin dependent kinase 9)
- SNRPA1 (small nuclear ribonucleoprotein polypeptide A')
- NCBP2 (nuclear cap binding protein subunit 2)
- PRPF4 (pre-mRNA splicing tri-snRNP complex factor PRPF4)
- CCNT2 (cyclin T2)
- LARP7 (La ribonucleoprotein 7, transcriptional regulator)
- LSM4 (LSM4 homolog, U6 small nuclear RNA and mRNA degradation associated)
- C9orf78 (chromosome 9 open reading frame 78)
- LSM11 (LSM11, U7 small nuclear RNA associated)
- SNU13 (small nuclear ribonucleoprotein 13)
- RBM7 (RNA binding motif protein 7)
- SART3 (spliceosome associated factor 3, U4/U6 recycling protein)
- HNRNPU (heterogeneous nuclear ribonucleoprotein U)
- RBMXL3 (RBMX like 3)
- LSM7 (LSM7 homolog, U6 small nuclear RNA and mRNA degradation associated)
- CCNT1 (cyclin T1)
- HEXIM2 (HEXIM P-TEFb complex subunit 2)
- SNRNP35 (small nuclear ribonucleoprotein U11/U12 subunit 35)
- RBMXL2 (RBMX like 2)
- COIL (coilin)
- ISG20 (interferon stimulated exonuclease gene 20)
- RNPC3 (RNA binding region (RNP1, RRM) containing 3)
- EFTUD2 (elongation factor Tu GTP binding domain containing 2)
- PRPF8 (pre-mRNA processing factor 8)
- RBM22 (RNA binding motif protein 22)
- SNRNP70 (small nuclear ribonucleoprotein U1 subunit 70)
- SNRPD3 (small nuclear ribonucleoprotein D3 polypeptide)
- MEPCE (methylphosphate capping enzyme)
- DDX39B (DExD-box helicase 39B)
- DDX56 (DEAD-box helicase 56)
- SNRPB2 (small nuclear ribonucleoprotein polypeptide B2)
